Organism: Homo sapiens
Source: Enrichr library ENCODE and ChEA Consensus TFs from ChIP-X
Set type: target genes near binding peaks of a transcription factor in ChIP experiments

Genes (535):
KLF7, PEDS1, SMARCA4, FBXO42, FABP5, YWHAB, NECAP1, XBP1, PIM3, FNIP1, NFAT5, CCDC91, HNRNPL, MRPL21, SHPRH, XRCC3, CAV2, TBPL1, DOLPP1, ATP6V1C1, SLC39A10, TMEM242, ZNF608, UHMK1, PTBP3,
HNRNPU, HOXA2, MSL2, ABCD2, ACTG2, INO80C, PALB2, ICE2, RETSAT, MIR598, STAT5A, FGF10, STK38, HIVEP3, POLR2H, COPS7B, GPAT3, POLR2J, CAVIN2, DOCK8, NENF, IRAK2, ARMC6, ACBD4, TIA1,
DDHD2, CDIP1, CARF, CCSER2, HIBADH, PAIP2, SLC1A5, WASL, TBC1D1, MTDH, SUPT3H, PRKCE, RCL1, CIZ1, COPS8, STAG1, SP3, FUT8, CIBAR2, SPATA22, SNX18, SCARB1, CARD10, PEMT, TDRD7,
TBL1XR1, ORMDL3, PTMA, CDT1, SLC29A4, NDRG3, ZFYVE21, IBA57, CD36, POLA2, NAV1, TMEM134, RASSF2, FAM234B, ATL3, RAB20, RNF144B, FKBP1A, RANBP2, DNAJA3, SLC25A51, GCNT2, ALAD, EIF3A, CAPZA2,
CSTPP1, SOD1, UVRAG, OTUD7B, DSN1, TSPAN12, NRF1, YWHAG, G0S2, YBX3, MGST1, RTN3, SMIM7, RANBP3, TESMIN, PLCB1, NUP58, NDUFB3, ZBTB21, TUBA1C, RHOB, TMEM126B, ECH1, ACAA1, PCBP1,
IPPK, SRSF3, LIPE, METRNL, PPP6R3, LRRK1, SSTR4, SELENOI, RAD21, UBB, GARS1, SLC39A7, FOXJ2, TATDN2, MGAT4B, CYCS, MRAP, KPNB1, PDIA5, HELB, GALNT6, SSBP3, RHOT1, SCD, PIGP,
EDEM1, ERLIN2, PHF12, RASSF8, GGTA1P, PPP1R10, ASAP1, SCAMP1, MRRF, TIMM21, NECTIN2, SNX10, CCDC80, P3H2, SEMA3F, NOP56, COP1, MXI1, LPL, COQ10B, CBR1, CD9, BLTP3B, ATF4, BRK1,
DPY30, DIRAS2, ZC3H15, VWF, FERRY3, SFXN1, CRADD, B4GALNT3, NAXE, AOX1, COX14, RAB8B, YPEL5, ESRRA, CD69, RBP7, RNF24, HSPA5, FNBP4, GMCL1, ANKRD33, XXYLT1, PSEN2, UBE2I, PHLDA1,
C14orf180, CLEC2D, UBR4, ACAA2, SLX4IP, HMG20A, ACSL1, PLEKHM3, TMCC1, PECAM1, LURAP1L, CLDN15, POR, IRS2, ROCK2, SPOP, ANAPC10, ZNF32, MCPH1, MIS18A, HSPB8, ENTPD6, ZNRF4, N4BP2, SH3TC1,
MED4, FMNL2, GET1, PREB, LRRC39, RNF114, KNSTRN, BCL2L13, MYLIP, TSLIG3A, TMEM39B, ACO2, EHD1, MAP3K8, TOMM20, ZCWPW1, CPT1A, DNAJC15, MYPOP, POMT1, ATP1A2, RAB33B, RFLNA, BTG1, GRHL1,
LTBP2, SNAP23, VPS25, ALOXE3, CAVIN1, ERP29, CCT8, TMEM120A, TMEM140, PVT1, ATP13A3, TANK, CLEC10A, SDHA, ANGPTL4, SMAD6, PACRG, EIF5A, UBC, EFNB2, PPIL4, TMEM53, TMBIM4, RAPGEF1, PALM,
NABP1, CHD9, RBAK, EFNA5, PC, LPXN, DUSP6, ATP6V1G3, XTBD1, SENP2, SFT2D3, MMADHC, CITED2, SRSF7, TNFAIP3, TAX1BP1, PYGB, DAPK1, KANSL1, MGA, PICALM, RNASE4, ACTB, LPCAT3, NANP,
HIVEP2, PATL1, AREL1, AMOTL2, YARS2, PKD2L2, GNE, VSIR, CAMK2D, FIGNL1, SPG21, CCDC57, SLC16A10, DDX42, RRAGA, SLC5A6, ADAT2, MRPL16, BANP, RETN, RRAS, EIF5B, MVK, GSTO1, CTNND1,
KCNK3, CS, DTX4, NDUFV1, AK2, DDIT4, FXN, TEX44, THAP12, MYH9, INSIG1, IFT22, POLR3GL, ACTN4, MRTFB, AKT3, UBXN7, OXNAD1, ZFP36L2, DIPK1B, SCARB2, DGAT1, MAP3K14, KATNIP, COG2,
TTYH2, HILPDA, KLF6, GTF2A1, D2HGDH, TUBA3E, HADH, WNT5B, NBR1, ATP5PO, PTEN, ITSN1, SACK1F, RAF1, AP3B1, FOS, TOB1, CEP250, INTS13, SGMS1, BCL2L1, YDJC, RPL27, DCTN6, JAK3,
MRPL1, PTRH2, IMMT, WDSUB1, KRAS, ETV3, TBK1, CYB561, CHPT1, WIPI2, FNDC3A, XRCC2, RIOK1, SUGP2, SHB, MTPAP, DCP1A, HSPA13, ARPC2, ATG10, MGAT1, ZNF638, MGAT5, ARHGEF28, GPD2,
PDGFRA, ANO6, MRPL39, SIGLEC1, CIPC, CIDEC, TMX3, ACADM, DYNC1LI1, SDCBP, HACL2, RBPMS, DHRS3, LTC4S, KGD4, TES, INTS10, LRRC8D, JUN, SDCCAG8, PDZRN3, PNPLA2, ZMYND8, WWOX, PLEKHA8,
NDUFB10, KRT80, WDR91, USP8, UGGT2, CHP1, VEGFA, ENO2, TMEM143, CFLAR, ARID1A, CORO6, DNMT3A, POLD4, TBXAS1, RND1, VPS26C, ALKBH5, DTWD1, ZNF398, AARSD1, PON2, ADCY6, MTCH2, BRD2,
ETFA, CAMSAP2, HPGD, SLC16A11, KAT14, NAF1, SLC20A1, ATP5MC2, MRPS23, KDM3A, NRBF2, PTGR2, JAGN1, SRSF5, OPA1, CASP8, CD47, MPC2, ROBO1, PGM2, LSM2, DDIT3, SEPTIN9, MKKS, RPRD1B,
ADIPOQ, TNIP1, RUNX2, AQP7, NAA30, GPD1, JMJD4, RGL1, CNOT9, LIPA, EMILIN1, STX16, NAPEPLD, SPG7, INSR, FADS2, RMND1, PPARG, BCAT2, MRPS18B, HSPA12A, ULK2, TMEM131, SRRM1, GRB2,
NAT10, CHIC2, WDFY2, FBXL14, CYP1B1, CDKN1A, SGO1, FBXO4, PIK3C2B, BAG4, MORC3, MRPL9, RPUSD4, PKDCC, MPHOSPH9, WDR43, VIM, VMP1, DENND2A, FBXO11, CSNK1G2, GRM4, MTHFD1L, FABP4, OVOS2P,
RETREG3, PGRMC2, RAP2B, COQ2, CLPX, DNAAF5, XPO5, UBD, DBI, ZFAND5

Gene list: PPARG_CHEA
